Diabetes Complications
Homo sapiens, Rat Genome Database disease ontology annotations

Conditions or pathological processes associated with the disease of diabetes mellitus. Due to the impaired control of BLOOD GLUCOSE level in diabetic patients, pathological processes develop in numerous tissues and organs including the EYE, the KIDNEY, the BLOOD VESSELS, and the NERVE TISSUE.

Identifier: DOID:9002661
Synonyms: Complications of Diabetes Mellitus; Diabetes Complication; Diabetes Mellitus Complication; Diabetes Mellitus Complications; Diabetes-Related Complication; Diabetes-Related Complications
Parent terms: is a diabetes mellitus
Child terms with annotated genes: diabetic encephalopathy (8); diabetic angiopathy (208); diabetic cataract (1); diabetic ketoacidosis (9); Mauriac Syndrome (1); Diabetic Nephropathies (290); Fetal Macrosomia (11); Diabetic Cystopathy (3); Diabetic Cardiomyopathies (64); Diabetic Embryopathy (1); diabetic neuropathy (80)
Further genes annotated only to more specific terms: 463
Evidence codes: EXP inferred from experiment; IAGP association of genotype and phenotype; IEP expression pattern; ISO sequence orthology

Genes annotated directly (25):
- ABCC4 (ATP binding cassette subfamily C member 4 (PEL blood group)): EXP from CTD PMID:29382564
- AKR1B1 (aldo-keto reductase family 1 member B): EXP from CTD PMID:25304492
- ALDH2 (aldehyde dehydrogenase 2 family member): EXP from CTD PMID:23500772
- BDKRB1 (bradykinin receptor B1): ISO PMID:20479236
- BDKRB2 (bradykinin receptor B2): ISO PMID:20479236
- CASP9 (caspase 9): treatment, ISO PMID:24252320
- CYP2C9 (cytochrome P450 family 2 subfamily C member 9): IAGP PMID:15963101
- ENPP1 (ectonucleotide pyrophosphatase/phosphodiesterase 1): IAGP PMID:21282363
- GHRL (ghrelin and obestatin prepropeptide): IEP PMID:18025762
- HDAC4 (histone deacetylase 4): EXP from CTD PMID:35554780
- HIF1A (hypoxia inducible factor 1 subunit alpha): EXP from CTD PMID:26073000
- HP (haptoglobin): EXP from CTD PMID:19769483
- MIR126 (microRNA 126): IEP PMID:27696070
- MIR140 (microRNA 140): EXP from CTD PMID:32062618
- MIR26A1 (microRNA 26a-1): EXP from CTD PMID:35554780
- MUC1 (mucin 1, cell surface associated): ISO PMID:23977093
- NR0B2 (nuclear receptor subfamily 0 group B member 2): EXP from CTD PMID:29382564
- PLN (phospholamban): ISO PMID:23443767
- PON1 (paraoxonase 1): EXP from CTD PMID:19003935
- PRKAA1 (protein kinase AMP-activated catalytic subunit alpha 1): ISO PMID:21548839
- SLC10A2 (solute carrier family 10 member 2): EXP from CTD PMID:29382564
- SLC51A (solute carrier family 51 member A): EXP from CTD PMID:29382564
- SLC51B (SLC51 subunit beta): EXP from CTD PMID:29382564
- SLC9A1 (solute carrier family 9 member A1): ISO PMID:18057998
- VEGFA (vascular endothelial growth factor A): EXP from CTD PMID:26073000

Shown not to apply (1):
GLO1
